PFOCR Pathway Figure Associations 2024
Organism: Homo sapiens
Source: Harmonizome
Sets of genes/proteins extracted from pathway figures in research publications using optical character recognition, updated for 2024

## PMC2562925__F8
Schematic depicting the roles of p53 and wnt7b in proposed pathway for NGF-mediated neurite outgrowth in PC12 differentiation (Pathway Figure Optical Character Recognition, )
Genes: FZD7, FZD9, NGF, WNT7B

## PMC3193496__F4
Context-dependent function of HIPK2 in Wnt signaling (Pathway Figure Optical Character Recognition, )
Genes: HIPK2, LEF1, TCF3

## PMC2533786__F9
PI 3-kinase/AKT-dependent pathways involved in IL-1 induction of IL-6 (Pathway Figure Optical Character Recognition, )
Genes: IRAK4, MYD88, PI3, TAB2, TOLLIP, TRAF6

## PMC10855599__F2
JAK-STAT signaling pathway and PI3K-AKT signaling pathway that affect AD (Pathway Figure Optical Character Recognition, )
Genes: IL13RA1, IRS1, JAK1, STAT3, STAT6, TYK2

## PMC10937592__F5
Possible mechanisms of SCFAs-induced epigenetic modifications to improve NAFLD (Pathway Figure Optical Character Recognition, )
Genes: DNMT1, MBD2, MTOR, YY1

## PMC10531058__F4
TGFB pathway (Pathway Figure Optical Character Recognition, )
Genes: BAMBI

## PMC3136091__F1
Canonical and non-canonical NFKB signalling pathways (Pathway Figure Optical Character Recognition, )
Genes: BCL3, RELA, RELB

## PMC1952644__F1
Alternative signaling: cardiomyocyte B1-adrenergic receptors signal through EGFRs (Pathway Figure Optical Character Recognition, )
Genes: EGFR, GRK5, GRK6, HBEGF, PLN, SRC

## PMC2806029__F2
Ammonia detoxification pathway and mitochondrial sirtuins (Pathway Figure Optical Character Recognition, )
Genes: ARG1, ASL, CPS1, OTC, SIRT4

## PMC3136877__F1
mTOR signaling cascade in the pathogenesis and prevention of skin cancer (Pathway Figure Optical Character Recognition, )
Genes: MDM2, PTEN, RHEB, TSC1, TSC2

## PMC3048376__F2
Training Signaling Pathway Maps to Biochemical Data with Constrained Fuzzy Logic: Quantitative Analysis of Liver Cell Responses to Inflammatory Stimuli (Pathway Figure Optical Character Recognition, )
Genes: EGFR, TGFA, TRAF2, UNK

## PMC11173086__F9
Proposed regulatory network of bulbil initiation in P (Pathway Figure Optical Character Recognition, )
Genes: LOX, RAX, SNRK, TF

## PMC1794588__F3
Small subnetwork identified for the shift from glucose to ethanol as carbon source (Pathway Figure Optical Character Recognition, )
Genes: ACE, AIDA, MAL, PKIA

## PMC134648__F8
Role of Axin2 in Wnt signal transduction (Pathway Figure Optical Character Recognition, )
Genes: APC, AXIN2, CTNNB1, GSK3B, TEF

## PMC2175095__F10
Model depicting the role of CAS/Crk and ERK signaling pathways in mediating cell migration and suppressing apoptosis during invasion of the ECM (Pathway Figure Optical Character Recognition, )
Genes: ARC, BAD

## PMC10153643__F2
Thermogenic adipose tissue in lipid metabolism and atherosclerotic cardiovascular disease: lessons from studies in mice and humans (Pathway Figure Optical Character Recognition, )
Genes: LDLR, LPL, PCSK9

## PMC2613484__F3
Targeting lymphocyte activation through the lymphotoxin and LIGHT pathways (Pathway Figure Optical Character Recognition, )
Genes: LTBR, RELB, VCAM1

## PMC1525234__F6
Working model of regulatory mechanisms controlling cell death in response to mating pheromones (Pathway Figure Optical Character Recognition, )
Genes: GLS, LRG1, MID1

## PMC10930821__F6
Enhancement of drug sensitivity via molecular therapies targeting tumor growth and antitumor immunity (Pathway Figure Optical Character Recognition, )
Genes: CD80, CD86, CDK4, CDK6

## PMC10346248__F11
Schematic models of the NRF2 signaling pathway and its regulatory mechanisms in human skeletal muscle (Pathway Figure Optical Character Recognition, )
Genes: C6, CUL3, KEAP1

## PMC136456__F7
The modulation of cellular signaling pathways by NS5A (Pathway Figure Optical Character Recognition, )
Genes: BAD, GAB1, GRB2

## PMC10095454__F6
The mechanism by which SDC3 cooperates with the regulation of milk fat synthesis and inflammatory response (Pathway Figure Optical Character Recognition, )
Genes: PPARG, SDC3, SIRT1, TNF

## PMC10344634__F10
Graphical abstract (Pathway Figure Optical Character Recognition, )
Genes: ALDOA, CDH1, CDH2, COPS6

## PMC2829054__F7
Cdk2 Is Required for p53-Independent G2/M Checkpoint Control (Pathway Figure Optical Character Recognition, )
Genes: ATR, ATRIP, CDC25A, CDC6, CDK1, CDK2

## PMC11360082__F2
Catechol estrogens synthesis pathway in humans and the possible homologs identified in schistosome species (Pathway Figure Optical Character Recognition, )
Genes: CYP1A1, CYP1A2, CYP1B1, CYP3A4, HSD17B1, HSD17B3

## PMC2606944__F9
Role of Small GTPases and AvB5 Integrin in Pseudomonas aeruginosa–Induced Increase in Lung Endothelial Permeability (Pathway Figure Optical Character Recognition, )
Genes: CDH5, CTNNB1, RHOA

## PMC10489936__F4
Polysaccharides modulate liver bile acids (BAs)-related signaling pathways of metabolic associated fatty liver disease (MAFLD) (Pathway Figure Optical Character Recognition, )
Genes: FAS, FGF19, FGFR4

## PMC10743522__F3
The signaling pathways regulated by phase separation during development (Pathway Figure Optical Character Recognition, )
Genes: BMP4, CTNNB1, MYC, NANOG, TEAD1

## PMC2676446__F1
Regulation of p53 and MDM2 and the outcomes of p53 activation (Pathway Figure Optical Character Recognition, )
Genes: ATM, ATR, BAX, FAS, MDM2, XPC

## PMC11210914__F5
Mitophagy in ferroptosis (Pathway Figure Optical Character Recognition, )
Genes: DNM1L, FTMT, FUNDC1, PINK1

